SNF8 (Homo sapiens): relations recorded in MSigDB transcription factor motif sets

SNF8 has its expression controlled by CREB1; ELK1; ETS2.